Organism: Caenorhabditis elegans
Source: WormBase anatomy annotations

Genes expressed here (7):
- egl-18 (Putative transcription factor egl-18): WBPaper00004833
- elt-6 (Transcription factor elt-6): WBPaper00004833
- hcp-3 (Histone H3-like centromeric protein hcp-3): uncertain, WBPaper00005281
- hlh-2 (Helix-loop-helix protein hlh-2): WBPaper00002826
- pes-1 (Forkhead box protein pes-1): WBPaper00040986; WBPaper00001926
- pha-4 (Defective pharyngeal development protein 4): WBPaper00040986; WBPaper00003134
- ref-1 (Regulator of fusion ref-1): WBPaper00027000

Genes expressed here: WBPaper00040986 (30):
- ceh-27 (Homeobox domain-containing protein)
- sdc-2 (Sex determination and dosage compensation protein sdc-2)
- nhr-2 (Nuclear hormone receptor family member nhr-2)
- T22C8.3 (C2H2-type domain-containing protein)
- gadr-1 (pseudo)
- egl-27 (Egg-laying defective protein 27;GATA-type domain-containing protein)
- fkh-4 (Forkhead box protein fkh-4)
- lin-13 (Zinc finger protein lin-13)
- cnd-1 (Neurogenic differentiation factor 1)
- mep-1 (MOG interacting and ectopic P-granules protein 1)
- lsy-27 (Zinc finger protein lsy-27)
- attf-2 (AT hook Transcription Factor family)
- tbx-37 (T-box protein 37)
- dpl-1 (Transcription factor dpl-1)
- mml-1 (BHLH domain-containing protein;Protein WBSCR14 homolog)
- B0310.2 (C2H2-type domain-containing protein;Putative zinc finger protein B0310.2)
- glp-1 (glp-1/Notch intracellular domain)
- aptf-4 (Transcription factor aptf-4)
- sdz-38 (C2H2-type domain-containing protein)
- sma-9 (Transcription factor sma-9)
- tbx-38 (T-box protein 38)
- die-1 (C2H2-type domain-containing protein)
- sea-1 (T-box transcription factor 18)
- hmg-1.2 (High mobility group protein 1.2)
- F16B12.6 (DUF7747 domain-containing protein)
- moe-3 (CCCH-type zinc finger protein moe-3)
- skr-8 (Skp1-related protein)
- hsp-3 (Heat shock 70 kDa protein C)
- swsn-7 (ARID domain-containing protein;SWI/SNF chromatin remodeling complex subunit swsn-7)
- ZK185.1 (C2H2-type domain-containing protein;Coiled-coil domain-containing protein 52)

Structure: ABaraapa
embryonic cell
Identifier: WBbt:0005853
Parent terms: is a embryonic cell
